Organism: Mus musculus
Source: Enrichr library MGI Mammalian Phenotype Level 4 2024
Set type: genes associated with a phenotype
Resource: http://www.informatics.jax.org/

Genes (9):
- Bace1 (beta-site APP cleaving enzyme 1)
- Dst (dystonin)
- Egr3 (early growth response 3)
- Etv1 (ets variant 1)
- Gdnf (glial cell line derived neurotrophic factor)
- Gfra1 (glial cell line derived neurotrophic factor family receptor alpha 1)
- Ntf3 (neurotrophin 3)
- Ret (ret proto-oncogene)
- Shc1 (src homology 2 domain-containing transforming protein C1)

Set: Abnormal Muscle Spindle Morphology MP:0004069
